Organism: Homo sapiens
Source: miEAA, NPInter mature

microRNAs (1):
hsa-miR-106a-3p

microRNA set: RP11-44N21.1
